Organism: Mus musculus
Source: Mouse Genome Informatics, Mammalian Phenotype annotations of single-gene genotypes

Genes whose perturbation gives this phenotype (1):
- Cdon (cell adhesion associated, oncogene regulated): Cdon<tm1Rsk>/Cdon<tm1Rsk> PMID:12620190; Cdon<tm2Rsk>/Cdon<tm2Rsk> PMID:12620190

Further genes annotated to more specific terms (4):
- Alx1 (ALX homeobox 1)
- Tgif1 (TGFB-induced factor homeobox 1)
- Frem1 (Fras1 related extracellular matrix protein 1)
- Disp1 (dispatched RND transporter family member 1)

Phenotype: abnormal philtrum morphology
any structural anomaly of the vertical groove found on the median line of the upper lip
Identifier: MP:0012256
Parent terms: is a abnormal upper lip morphology
Child terms with annotated genes: philtrum hypoplasia (2); short philtrum (2)
